Organism: Mus musculus (genes given as human orthologs)
Source: Harmonizome dataset MPO Gene-Phenotype Associations
Set type: phenotype
Association: gene-phenotype associations from phenotyping studies of knockout mice
Measurement: association by various assays depending on phenotype

Genes (159):
ABCG1 ABL1 ACKR3 AHR AIRE AK7 AMPD3 APOE ARIH2 ATF3 BCL6 BIN3 BLOC1S6 BPIFA1 BSG CACNA2D2 CARD11 CAV1 CBY1 CCR1 CD1D CD300LF CD44 CD72 CEBPE
CFTR CHD2 CISH CLCA1 CLEC4D CLEC7A CMKLR1 COL1A1 COMMD3-BMI1 COX4I2 CRLF2 CROCC CSF2 CSF2RB CTLA4 CUX1 CXCR3 CYBA CYSLTR1 DKC1 DNAH5 DTX1 DUSP1 E2F2 E2F3
E2F4 EFS FASLG FBN1 FCGR2B FFAR2 FOXO3 FOXP3 GIT2 GPC3 GPR132 GPRC5A HAVCR1 HCK HMOX1 HOXA5 HPS1 HYDIN IKBKE IKZF1 IL2 IL22 IL25 IL33 IL4R
INPP5D ITGB6 JAM3 LAT LEP LEPR LGALS3 LIPA LPAR2 LTA LTB4R LTC4S LYST MAN2A1 MAP3K14 MARK2 MECOM MIR155 MIR223 MMP10 MMP9 MUC5B NCKAP1L NDFIP1 NEDD4L
NFE2L2 NFKB1 NFKB2 NFKBIZ NPAS3 NPC1 PFDN1 PRDX3 PRG2 PRKDC PTGDR PTPN6 PTPRC PTX3 RAG2 RELA RELB RGS3 RNF128 RORA RUNX1 RUNX3 SCARA5 SERPINB1 SERPINE1
SFTPA1 SFTPD SH3BP2 SHARPIN SIGLEC8 SIRT1 SMAD9 SPEF2 SPTA1 STK36 TANK TBX21 TGFB1 THBS1 TIMP1 TIPE2 TK1 TLR4 TLR5 TNF TNFRSF1A TNFRSF1B TOMM5 TP53 TP73
TRAF3IP2 TRAF4 TSLP TTLL1 UACA USP25 VIP WWTR1 ZAP70

Set: respiratory system inflammation
local accumulation of fluid, plasma proteins, and leukocytes in the respiratory system (Mammalian Phenotype Ontology, MP_0002405)
Link: http://www.informatics.jax.org/searches/Phat.cgi?id=MP:0002405
